# Horsepox virus HSPV179 (Serine/Threonine protein kinase, Vaccinia Related Kinase)

Organism: Homo sapiens
Source: Enrichr library Virus-Host PPI P-HIPSTer 2020
Set type: human proteins that interact, or are predicted to interact, with a virus or viral protein
Resource: http://phipster.org/

Genes (197):
ACBD7, ADRB2, AKT1, APP, ARHGAP32, ARRB2, ATP1B1, B2M, BAG3, BARD1, BCR, BMPR2, BMX, BRAF, BRCA1, BTK, CALM1, CAMKK2, CCNA1, CCNA2, CCNB1, CCND1, CCNG1, CD8A, CDK1,
CDK11B, CDK2, CDK4, CDK5R1, CDK7, CDKL2, CDKN2A, CHUK, COBL, CSNK1A1, CSNK1D, CSNK1E, CSNK1G1, CSNK1G2, CSNK1G3, CSNK2A1, CSNK2A2, CSNK2A3, CTDP1, CTNNB1, CUL1, CUL3, DAAM1, DCLK1, DDX3X,
EGFR, EIF2AK2, EIF4A3, ELAVL1, EP300, ERBB3, ESR1, EVL, EZR, FASLG, FGFR2, FN1, GLIS3, GRB2, GRK2, GRK4, GRK5, GSK3A, GSK3B, HDAC1, HGS, HIPK1, HNRNPA2B1, HSP90AA1, HSP90AB1,
HSPA4, HSPA5, HSPA8, HYOU1, IKBKB, ILK, IRS1, IRS2, IRS4, ITGA4, ITK, LATS1, LILRB1, LMTK3, LRRK2, MACF1, MAK, MAP2K3, MAP2K7, MAP3K10, MAP3K2, MAP3K3, MAP3K4, MAP3K5, MAP4K1,
MAPK1, MAPK14, MAPK3, MAPK8, MAPK8IP1, MAPK8IP3, MAPKAPK2, MAPKAPK5, MARK3, MAST4, MEF2A, MINK1, MKNK2, MMS19, MSN, MYC, NDUFA9, NEK10, NEK3, NFATC4, NOTCH1, NPM1, OXSR1, PAK1, PAK2,
PAK4, PDE4D, PDPK1, PDPK2P, PFAS, PHKG2, PKM, PKMYT1, PKN3, PLEKHA7, PLK1, PLS3, PRKAA1, PRKACA, PRKACB, PRKAR2A, PRKCA, PRKCB, PRKCD, PRKCI, PRKCQ, PRKX, PRKY, PSKH1, PSKH2,
PSMD4, RAD23B, RAF1, RIPK1, RPL27A, RPS6KA1, RPS6KA3, RPS6KA4, RPS6KB1, RUNX1T1, SGK3, SIRT1, SQSTM1, SRC, SRPK2, SSH2, STAT1, STAT3, STK11, STK25, STK26, STK32B, STK33, SUMO1, SUMO2,
TAOK1, TAP2, TARS1, TBCK, TEX14, TNK1, TP53, TRIB3, TRIM28, TSSK2, TSSK6, TTBK1, TTN, ULK1, ULK2, ULK4, VARS1, VCP, VRK2, YWHAE, YWHAQ, YWHAZ
